Organism: Homo sapiens
Source: ChEA3 tissue library, muscle
Content: genes co-expressed with the factor in samples of this tissue

Co-expressed genes (300):
ATP2B1, ARHGEF28, MYF5, TMSB10, CD109, CD63, EVC2, AK5, MME, DSEL, HTRA1, ANKRD28, SOAT1, ADAM9, STK17B, GCNT1, ADAM17, OLFML3, CAPG, ID1, BIRC2, TMEM123, MAP3K5, NPTX2, VIM,
STAT2, PTGFR, TIPE3, IQGAP1, EXOC1, TMX1, S100A6, AC009237.17, AC009238.7, ARL6IP1, SLC44A1, TWF1, SCARB2, RAP1GDS1, IFIT5, GSR, SNAI2, P4HA2, ANXA5, ARHGEF18, PCDH9, ABHD5, CCBE1, ITGA10, PARP4,
EVC, IFI16, BBS12, CNOT8, WASHC4, MAN2A1, LMAN2, GNS, AL022397.1, TLX2, SARDH, GOLM1, LRRC17, HLA-A, MIS18BP1, MOB1A, LHFPL2, RPN1, HPS3, CEP164, GTF2E2, ALCAM, CENPW, TM9SF3, TRAM1L1,
PDGFC, VPS4B, VANGL1, HSD3B7, NT5E, PI4K2B, BBS7, XRN2, ZDHHC20, RECQL, SPTLC1, RP11-753G20.2, DNAJC14, PRKD1, SACM1L, SLC35D1, IL21R, RBPJ, KCTD3, GOPC, KIF20B, CTD-2372A4.1, AC009237.16, C1GALT1, B2M,
PCDHB8, DKK1, GGH, HIF1A, KNL1, CPNE7, FUCA2, SCRN1, AC009238.8, HEXB, HNRNPLP1, ETAA1, CANX, ATOH8, LDAH, EPS8, TENT5A, TMEM50A, COPB2, SMIM3, LAMP1, GALNT5, KIF13B, ESPNL, GDI2,
FAM3C2P, PLCB3, DUSP10, ARFGAP3, MUSK, ADAM10, SLBP, TMBIM6, TGFBI, ZBTB1, SNX14, PSEN1, RAB8B, APH1B, UNC93B1, B3GNT9, PAFAH1B2, ANXA2, KLHL9, CIT, DNAJB4, MLPH, BRCA2, LMO3, SSTR5,
ERRFI1, MT1E, TBL2, HMMR, TNS3, CTSL, LMNA, TM2D2, SYT1, RETREG2, ASAP2, GALNT7, S100A3, CAPZA1, KYAT3, SEPTIN14P12, FAM111A, GAS1, SERINC3, ARB2A, SUMF2, IRAK4, DPY19L1, BBS10, TMCO1,
ZKSCAN4, TMOD3, ARFIP1, PGD, HNRNPF, DZIP1, CCDC89, TCAF2P1, RRAS2, STC2, SEC22C, SLC9D1, H2BC4, COL25A1, UBE2L6, TBC1D16, CHN1, CENPF, UHRF2, ADSS2, SPART, PAPSS1, CD59, PIGK, FBXO8,
H2BC11, TUT7, TMEFF2, EDEM2, PIP4K2A, CD164, ARHGAP11A, DPP4, BBX, GNB4, DPYD, ACAP2, TRIM34, ANXA2P2, COL5A2, CLTA, TMEM183A, TRIM5, RP3-399J4.4, TGFBR2, TRIM21, TNPO1, DDX50, ATP6V1A, PLSCR1,
RP11-100G15.7, MINPP1, RUNX2, TBK1, VKORC1, ITPR3, PDIA4, ELL2, GLB1, RXFP4, CDK15, RP11-564D11.3, CH17-140K24.5, GAS2L3, CMTR2, ALDH3B1, PDIA6, TMEM171, IKBIP, DUSP4, ANTXR2, SMARCD2, TNFRSF6B, PTGER2, MAP4K4,
RP11-70K10.2, GASK1B, EIF2AK4, FKBP9, NECTIN3, ASPM, SNX32, TIGD2, CDK19, CD68, TXLNA, CTNNB1, IFITM10, HHIPL2, CARHSP1, TBC1D19, CLIC1, SSR3, DBH, CDKN3, SLFN12, PKM, CNN3, PON2, WDHD1,
SNX6, FAM3C, SMPD2, POT1, NIBAN2, STT3A, RP11-745A24.1, ELF1, VEGFC, RP11-134F2.8, MGAT2, TRIM59, MAN1A1, ELMOD2, MASTL, HOXA2, ATP5PBP1, PWP1, NOG, UBA6, STXBP5, LGALS1, EMP3, GLYATL2, TM9SF1

Transcription factor: TWIST1 (twist family bHLH transcription factor 1)
